# MINK (misshapen like kinase 1)

Organism: Homo sapiens
Source: KEA3, The Kinase Library library
Content: substrates predicted from peptide-array kinase motifs

Predicted substrates (820):
FRYL, RPL4, ABLIM1, NCKAP5L, NCKAP5, TRIOBP, CDKN2A, VIM, HRH1, PRRC2C, NOLC1, PLSCR1, TBC1D5, PHRF1, ORC2, INSR, PTTG1, PHIP, ACTN1, GIMAP1-GIMAP5, FHDC1, SOCS6, RAB3GAP1, PPFIBP2, EPS8L1,
OTUD7B, VDAC3, LIMK2, ARF3, HNRNPC, AATF, ZCCHC17, CD99L2, DLG5, ABI1, DISP1, PI4KA, SRGAP2, TTN, ARHGAP18, BAIAP2L1, ANAPC1, JUND, USP32, AP2B1, AHDC1, ARMC1, CEP72, LPP, SKP2,
NAV3, PRICKLE1, ARHGAP35, ECE1, TSN, ARHGAP21, KCNJ8, USP54, HNRNPA3, LIX1L, CDK1, PKP2, ARPP21, SPCS2, HRAS, TNS2, RASA1, MYO1G, STX4, BCLAF1, SP1, PTP4A2, VCL, CAVIN3, FAM171B,
GLO1, CTTN, ASIC2, TAOK2, DDX17, STOX1, EEF2K, HCK, PRPF31, FLII, FOXP4, EPB41L2, LDB3, RET, ADAM10, STK10, GRIA1, CREBBP, HCN2, EZR, KIF2C, CHAF1B, GSDME, IRS2, CYBA,
PPP1R13L, PAK4, SMN2, ECT2, RELA, LSG1, TJP2, PFKFB2, MSX2, FAM171A1, USP15, CDK11B, RPL15, LGALS4, KIAA1671, MICAL1, NRAS, DIP2A, DEK, PDK1, OSBPL9, SUGP2, S1PR1, ADAR, FCGR2A,
NAV2, TARS1, OGFR, CCNY, TUBA3D, RRP1B, PLA2G4A, ENAH, USP6, SLC44A2, PA2G4, MYO3A, MAP3K21, PDLIM5, H1-2, SLC12A5, KSR1, WWC3, CYTH2, GPATCH11, EPS8L2, IRF3, MAP1A, RAI14, COPS5,
NUP153, NFKB2, SEC16A, RFX7, MTCL1, CYP2E1, KIF13A, PRR5L, EPS8, ELMO2, MADD, RPP38, TMEM169, MYH3, PRR15, H3C3, PRAM1, UBASH3B, SRI, TRIO, POLR1G, GIT2, PYM1, CLINT1, BCAR3,
MKI67, PLD2, CEP135, SACK1B, CDC42EP1, OSTF1, ENTR1, ELFN1, DMWD, PTP4A1, FLOT1, COBLL1, ERBIN, AREL1, LTB4R2, KIAA1549L, SEC23A, ZDHHC8, AHNAK, BTBD7, PIP4K2A, CAVIN2, EPRS1, GDI2, TRAF2,
ABR, PLEC, REPS1, TNFAIP3, RASSF8, MAP3K7, PLEKHA7, STON2, CAPN1, ABCC4, ACTA2, ARPC4, NYAP2, GPX1, SCN1A, ANXA5, MTMR10, CD5, SCYL1, SRSF2, SNX1, GMNN, NOXO1, GIPC3, TMEM237,
PRKCD, SLC20A2, PDCD11, CCDC8, LIMS1, REEP3, SPTBN1, MPRIP, PUM1, VDR, EGFR, AFF1, CLIP1, AKAP5, SORBS3, NUP35, MOB1B, CHD1L, DIP2B, RAB3A, RING1, RACK1, TRA2B, ITGB4, EXOC1,
DGKG, ATP7A, PGAM2, DCBLD2, COL17A1, SPEN, HSPB8, ATP8B2, MYO10, TRPM7, CCDC85C, PLD1, KLF4, CKAP5, UBTF, TUBA1A, NOX5, BIN1, POLD2, NAP1L4, AMOT, TIAM2, MCTP2, DOCK7, ABI2,
SMCR8, NHERF1, TRPV4, PARVA, LYST, STK26, MOB3A, STRN, BMPR2, PFN1, MINK1, ARHGAP25, PARP4, EIF2AK2, HTT, THRAP3, ACTG1, NES, TBC1D3, TCF3, SSH2, RIGI, F11R, MPHOSPH9, FAM111B,
DKC1, MARVELD2, RASGEF1A, SH2D4B, PTPN18, ERBB2, PLEKHG1, ZIC5, MSL2, SHC1, TRIP12, ZNF407, LMNA, GPRC5B, APLP2, NF2, EEF1A1, HABP4, CEP170, MACF1, APBA3, ZNF57, NMNAT1, DCAF1, RAB7A,
TMPO, VDAC2, ANKS4B, PRMT5, TAOK1, CDR2L, FRMD4B, DOCK2, CD226, LRCH2, CFAP45, LRRFIP1, MSL3, PDCD10, HDAC5, AKAP1, SEPTIN5, UFD1, RIC3, HASPIN, RAB8B, CDK5, ZIC2, STK4, GIT1,
STYX, USP43, ZNF592, ALDOB, ARF1, DCBLD1, ZNF148, PGK1, BRAF, NSD1, CCT6A, HERC2, VPS37B, NUFIP2, H3C4, BAX, ZBTB48, CNN1, KIAA0930, POM121C, RPL3, HECTD1, PPP2R5D, SPTAN1, H3C7,
CYFIP1, ANKZF1, RDX, NCAPH, CDK17, PLXNB1, ACTA1, PTGDR2, DYNC1H1, PTEN, MTSS2, MYH8, MBP, GSTO1, PTPN6, OBI1, DAPK3, SLC45A4, TNS1, KLF10, UBXN1, CSNK2B, PGK2, HNRNPA0, FRK,
TPD52L2, FCER1G, KRIT1, GARS1, FNBP1, SHB, TMEM245, FXN, TTF1, HNRNPCL3, BUB1B, ZFYVE26, TRPA1, LMBRD2, SCARF2, ZNF24, RAB40C, BLOC1S4, CYTIP, EHD1, MAP3K3, AFAP1, FHOD1, DENND1A, TANC1,
SYNE4, KCNQ3, RAB23, TTC7A, DIDO1, SEC22B, CASKIN2, DAB2IP, PDE3A, EPPK1, IRS4, CLASP1, JUP, PRKDC, KIF14, SLC30A1, AURKB, CDCA3, CLSPN, RICTOR, FOXG1, NHSL3, H3C10, KDM5A, NOTCH2,
ACTB, ARHGAP17, RHBDF2, TENM4, JUN, APTX, PAG1, GABBR1, ZIC1, NUP107, PPIP5K2, CTPS1, UTP25, DNAJC6, LEMD3, MYCBP2, WIPF2, BORA, PARD6G, MELK, E4F1, CSNK1D, HAUS8, CASP7, DDX5,
SH2D4A, EVI2A, CD7, H3C6, GARRE1, RIPK3, STK11, EHD4, HNRNPCL1, ACTN3, KCNJ12, DSP, NEO1, MYO9B, CEP192, NUMB, ALYREF, PARD3, CDK16, PLEKHA5, SEMA6A, NOP2, SRCAP, TUBA1B, TUBA3C,
KCNQ2, H3C2, CYTH3, MUC1, CTNNAL1, CCDC88A, H3C1, GPR37, TGM1, ITPR3, CCT3, CCN1, VDAC1, MAP3K5, KSR2, BAIAP2, KIFC1, DCC, STK3, PGAM1, LRRC8D, TP53BP2, ARPC4-TTLL3, ARHGAP39, RACGAP1,
WDR11, PTPN14, SNRK, LPAR1, NPR1, MTSS1, CBX3, RELB, JADE3, EEF1A2, MYO18A, SACK1H, HPSE, PTPN3, TJP1, CIC, TLN2, ATP2B2, RAB3C, LAD1, PAWR, MARS1, CAMSAP2, IFNGR1, MOB1A,
CEP43, TAMALIN, CHEK2, CFAP410, ZYX, CLCN1, TIRAP, MCTS1, HK2, DVL3, NEB, ADRA1D, TRPV6, CEP170B, TCOF1, PHLPP1, VHL, MYL9, MEPCE, LSM6, PLCL2, SAMD14, PAK6, SYT6, DENND2C,
PKP4, ATP2B4, WNK1, CCDC6, EXOSC4, SYNRG, ASPSCR1, TADA3, POF1B, MYH2, TBC1D1, PARVB, MYH1, GCN1, PACSIN2, SMN1, MAP7D1, PARD6B, ERCC5, CSNK1E, CCDC124, CLDN18, FGG, CASS4, PPP2R5C,
NDRG2, CGN, PARD6A, ANXA6, AGMO, RAB44, PNP, ARHGEF26, KIF26A, HNF4A, KLF2, CHP1, PAK2, ASAP1, ATG4B, FTSJ1, ERBB4, SEPTIN7, EHD2, CARD9, STK24, MORC3, MSH6, HNRNPL, ATP8B1,
TTK, PELI1, WDR20, SYK, SLC6A3, ACIN1, TLN1, SCAMP4, MSN, PEG3, HNRNPA2B1, FMNL2, RIPOR3, EIF4G1, AFDN, CSPG4, BANK1, LRCH1, RAPH1, CTTNBP2NL, IQGAP1, SORBS2, GTF2IRD1, PLEKHG3, PINK1,
RRAS, RAF1, LIG3, RASSF1, CAPZB, SLC7A5, TACC3, ARAP3, AGAP3, KCNA5, RPS6KC1, HSP90AB1, IDH2, PRP4K, AGPS, SYNM, NOSIP, SMAD4, INCENP, NUMBL, ARVCF, GPATCH8, MED29, NAV1, INF2,
ACTG2, MC1R, PAPSS2, H3C8, MYOD1, TUT7, PHACTR4, SH3RF2, ACD, SPIRE2, MAP3K11, HSP90AA1, ACAP1, KIAA1217, RIF1, RPL7, DARS1, SACK1F, ERCC6L, PRAG1, PTPN12, PUM2, CHCHD3, ZNF687, TUBB1,
RABGEF1, DAPP1, GMPR2, HNRNPA1, STK38, BRAT1, RAB11FIP1, BRSK2, RCC2, KHDRBS1, LRP2, TRAM1, CTNND1, COBL, CRIP1, MAP4K2, RASIP1, ZDHHC18, MLLT10, MAP4K1, PLEKHH1, LZTS2, SAC3D1, FBXW7, CASP3,
PHLDB2, KRT18, AANAT, HNRNPF, SELENBP1, ARHGAP32, PHLDB1, CERT1, UNC5B, H3C11, ACTN4, AFAP1L1, SHKBP1, MAP7D3, MYH7, RAB8A, SLC39A10, MAP4K3, APC, NUMA1, LUZP1, BLM, TUBA1C, TP53, ACTN2,
PPFIBP1, ILF3, FARP1, SLK, METAP2, CDC42BPB, CDK11A, TRPV5, MYH13, BIVM-ERCC5, PKP3, ATP2B1, SHOC2, ACTC1, MIS18BP1, PALM2AKAP2, MYH14, EXPH5, FGD3, HNRNPCL4, TNNI3, ANO6, ARHGAP45, GIPC1, ANXA1,
NHSL1, HUWE1, CORO1A, RUSC2, DES, FXYD1, MTCL2, AMOTL2, H3C12, UTP15, CLK2, MAFG, AIP, EVA1B, ADCY2, FSCN1, GTF3C2, CABLES1, DIP2C, TMUB1, TNIK, NLGN4X, DOCK10, HNRNPA1L2, AMER1,
MPHOSPH6, MYBPC2, GCLM, VRK3, SLC1A3, SLC7A11, ATF2, CASR, MICALL2, RAB3D, NUP133, KIRREL1, PKP1, ILK, TUBA3E, RAB3B, NUP93, LARP1, EAPP, COIL
